Organism: Mus musculus
Source: Alliance of Genome Resources disease annotations
Evidence codes: IEA electronic annotation

Associated genes (1):
- Acd (adrenocortical dysplasia): implicated via orthology, IEA based on ACD (Hsa)

Disease: autosomal dominant dyskeratosis congenita 6
A dyskeratosis congenita that has material basis in an autosomal dominant mutation of ACD on chromosome 16q22.1.
Identifier: DOID:0070023
Synonyms: ACD-RELATED SHORT TELOMERE SYNDROME; DKCA6
Parent terms: is a Autosomal Dominant Dyskeratosis Congenita
